# GLMN

Organism: Homo sapiens
Source: Enrichr library BioPlex 2017
Set type: proteins that physically interact with the named protein or belong to its complex
Resource: http://bioplex.hms.harvard.edu/

Genes (53):
ANKLE2, APLNR, APPBP2, ARRDC1, BTBD1, BTBD9, C3AR1, C5AR2, CD70, CRBN, CUL1, CUL2, CUL4A, CUL4B, CUL7, CUL9, DCAF4, DHX57, DTL, ENPP6, FEM1B, FEM1C, FSCN3, FZD10, HTR2C,
IL27RA, IRF3, KCTD10, KCTD6, KIR3DL2, KLHDC10, KLHDC2, KLHDC3, KLHL42, MGST3, MILR1, NRG1, NT5E, PACC1, PIP4P1, PTGIR, RP2, RUSF1, SCARB2, ST6GAL1, TMEM143, TMEM213, VASN, VIPR1, VIPR2,
VSIG1, ZDHHC11, ZSWIM6
